Organism: Homo sapiens
Source: MSigDB 2026.2.Hs, GO biological process

Members (15):
CHLSN, MIR548P, APOE, INSIG1, SCAP, MIR27B, MARCHF6, ERLIN2, ERLIN1, CH25H, MIR98, MIR185, MIR30C1, MIR342, MIR27A

Gene list: GOBP_NEGATIVE_REGULATION_OF_CHOLESTEROL_METABOLIC_PROCESS
negative regulation of cholesterol metabolic process
Exact source: GO:0090206
